OMD (Homo sapiens): relations recorded in curated interaction databases

OMD interacts with APAF1 (IntAct/BioGRID) [PMID 28514442, 33961781]; BBS1 (IntAct/BioGRID) [PMID 28514442, 33961781]; PATZ1 (IntAct/BioGRID) [PMID 28514442, 33961781]; SPTAN1 (IntAct/BioGRID) [PMID 30021884]; SUMF1 (IntAct/BioGRID) [PMID 28514442].